# female-restricted Wieacker-Wolff syndrome

Organism: Homo sapiens
Source: Rat Genome Database disease ontology annotations
Evidence codes: IAGP association of genotype and phenotype

A syndromic X-linked intellectual disability that has material basis in heterozygous mutation in the ZC4H2 gene on chromosome Xq11.

Genes annotated directly (1):
- ZC4H2 (zinc finger C4H2-type containing): IAGP from ClinVar; IAGP from OMIM; IAGP from ClinVar PMID:23623388; 1 more

Identifier: DOID:0061015
Synonyms: WIEACKER-WOLFF SYNDROME, FEMALE-RESTRICTED; WRWFFR
Parent terms: is a syndromic X-linked intellectual disability; is a X-linked dominant disease
